PMC8046019 F1
Homo sapiens, Enrichr library PFOCR Pathways 2023

Study: PMC8046019
Set type: genes read from a pathway figure of a published paper
Resource: https://pfocr.wikipathways.org/

Genes (15):
- TGFB1 (transforming growth factor beta 1)
- MAK (male germ cell associated kinase)
- MTOR (mechanistic target of rapamycin kinase)
- SRC (SRC proto-oncogene, non-receptor tyrosine kinase)
- SMAD7 (SMAD family member 7)
- RHEB (Ras homolog, mTORC1 binding)
- GHR (growth hormone receptor)
- SIRT1 (sirtuin 1)
- SMAD4 (SMAD family member 4)
- SMAD2 (SMAD family member 2)
- LEAP2 (liver enriched antimicrobial peptide 2)
- ULK1 (unc-51 like autophagy activating kinase 1)
- JAK2 (Janus kinase 2)
- SMAD3 (SMAD family member 3)
- ATG13 (autophagy related 13)
